Gene list: translation factor activity, nucleic acid binding
Species: Homo sapiens
Database: Harmonizome dataset GO Molecular Function Annotations
Description: Functions during translation by interacting selectively and non-covalently with nucleic acids during polypeptide synthesis at the ribosome. (Gene Ontology, GO_0008135)
Link: http://amigo.geneontology.org/amigo/term/GO:0008135
Set type: molecular function
Association: gene-molecular function associations from curated gene annotations
Measurement: association by literature curation

Genes (80):
- ABCF1 (ATP binding cassette subfamily F member 1)
- ABTB1 (ankyrin repeat and BTB domain containing 1)
- AGO2 (argonaute RISC catalytic component 2)
- COPS5 (COP9 signalosome subunit 5)
- CPEB3 (cytoplasmic polyadenylation element binding protein 3)
- DENR (density regulated re-initiation and release factor)
- DHX29 (DExH-box helicase 29)
- EEF1A1 (eukaryotic translation elongation factor 1 alpha 1)
- EEF1A2 (eukaryotic translation elongation factor 1 alpha 2)
- EEF1B2 (eukaryotic translation elongation factor 1 beta 2)
- EEF1D (eukaryotic translation elongation factor 1 delta)
- EEF1G (eukaryotic translation elongation factor 1 gamma)
- EEF2 (eukaryotic translation elongation factor 2)
- EEFSEC (eukaryotic elongation factor, selenocysteine-tRNA specific)
- EFL1 (elongation factor like GTPase 1)
- EIF1 (eukaryotic translation initiation factor 1)
- EIF1AD (eukaryotic translation initiation factor 1A domain containing)
- EIF1AX (eukaryotic translation initiation factor 1A X-linked)
- EIF1AY (eukaryotic translation initiation factor 1A Y-linked)
- EIF1B (eukaryotic translation initiation factor 1B)
- EIF2A (eukaryotic translation initiation factor 2A)
- EIF2B1 (eukaryotic translation initiation factor 2B subunit alpha)
- EIF2B2 (eukaryotic translation initiation factor 2B subunit beta)
- EIF2B3 (eukaryotic translation initiation factor 2B subunit gamma)
- EIF2B4 (eukaryotic translation initiation factor 2B subunit delta)
- EIF2B5 (eukaryotic translation initiation factor 2B subunit epsilon)
- EIF2D (eukaryotic translation initiation factor 2D)
- EIF2S1 (eukaryotic translation initiation factor 2 subunit alpha)
- EIF2S2 (eukaryotic translation initiation factor 2 subunit beta)
- EIF2S3 (eukaryotic translation initiation factor 2 subunit gamma)
- EIF3A (eukaryotic translation initiation factor 3 subunit A)
- EIF3B (eukaryotic translation initiation factor 3 subunit B)
- EIF3C (eukaryotic translation initiation factor 3 subunit C)
- EIF3CL (eukaryotic translation initiation factor 3 subunit C like)
- EIF3D (eukaryotic translation initiation factor 3 subunit D)
- EIF3E (eukaryotic translation initiation factor 3 subunit E)
- EIF3F (eukaryotic translation initiation factor 3 subunit F)
- EIF3G (eukaryotic translation initiation factor 3 subunit G)
- EIF3H (eukaryotic translation initiation factor 3 subunit H)
- EIF3I (eukaryotic translation initiation factor 3 subunit I)
- EIF3J (eukaryotic translation initiation factor 3 subunit J)
- EIF3K (eukaryotic translation initiation factor 3 subunit K)
- EIF3L (eukaryotic translation initiation factor 3 subunit L)
- EIF3M (eukaryotic translation initiation factor 3 subunit M)
- EIF4A1 (eukaryotic translation initiation factor 4A1)
- EIF4A2 (eukaryotic translation initiation factor 4A2)
- EIF4B (eukaryotic translation initiation factor 4B)
- EIF4E (eukaryotic translation initiation factor 4E)
- EIF4E1B (eukaryotic translation initiation factor 4E family member 1B)
- EIF4E2 (eukaryotic translation initiation factor 4E family member 2)
- EIF4E3 (eukaryotic translation initiation factor 4E family member 3)
- EIF4G1 (eukaryotic translation initiation factor 4 gamma 1)
- EIF4G2 (eukaryotic translation initiation factor 4 gamma 2)
- EIF4G3 (eukaryotic translation initiation factor 4 gamma 3)
- EIF4H (eukaryotic translation initiation factor 4H)
- EIF5 (eukaryotic translation initiation factor 5)
- EIF5A (eukaryotic translation initiation factor 5A)
- EIF5A2 (eukaryotic translation initiation factor 5A2)
- EIF5AL1 (eukaryotic translation initiation factor 5A like 1)
- EIF5B (eukaryotic translation initiation factor 5B)
- EIF6 (eukaryotic translation initiation factor 6)
- ETF1 (eukaryotic translation termination factor 1)
- GATB (glutamyl-tRNA amidotransferase subunit B)
- GCN1 (GCN1 activator of EIF2AK4)
- GFM1 (G elongation factor mitochondrial 1)
- GFM2 (GTP dependent ribosome recycling factor mitochondrial GFM2)
- GSPT1 (G1 to S phase transition 1)
- GTF2H3 (general transcription factor IIH subunit 3)
- HBS1L (HBS1 like translational GTPase)
- MCTS1 (MCTS1 re-initiation and release factor)
- MRPL58 (mitochondrial ribosomal protein L58)
- MTIF2 (mitochondrial translational initiation factor 2)
- MTIF3 (mitochondrial translational initiation factor 3)
- MTRF1 (mitochondrial translation release factor 1)
- MTRF1L (mitochondrial translation release factor 1 like)
- MTRFR (mitochondrial translation release factor in rescue)
- SOX11 (SRY-box transcription factor 11)
- TRMT6 (tRNA methyltransferase 6 non-catalytic subunit)
- TSFM (Ts translation elongation factor, mitochondrial)
- TUFM (Tu translation elongation factor, mitochondrial)
